tetrandrine
Homo sapiens, Harmonizome dataset CTD Gene-Chemical Interactions

An isoquinoline that has formula C38H42N2O6. (Chemical Entities of Biological Interest Ontology, CHEBI_49)

Link: http://ctdbase.org/detail.go?type=chem&acc=C009438
Set type: chemical
Association: gene-chemical associations by manual literature curation
Measurement: association by literature curation

Genes (14):
NFKBIA, NOS2, CYP3A5, MAPK3, CYP3A4, IL1B, MAPK1, TNF, CHUK, ACTA2, MMP9, RELA, BCL2, TGFB1
